Organism: Rattus norvegicus
Source: Rat Genome Database disease ontology annotations
Evidence codes: ISO sequence orthology; ISS sequence or structural similarity

Genes annotated directly (1):
- F12: ISO from CTD; ISO from OMIM; ISO PMID:11248286; 5 more

Disease: factor XII deficiency
A blood coagulation disease that is characterized by prolonged PTT time without clinical symptoms, and has material basis in a mutation in the F12 gene on chromosome 5q33.
Identifier: DOID:2231
Synonyms: Coagulation Factor 12 Deficiency; F12 deficiency; factor 12 deficiencies; Factor 12 Deficiency; factor XII deficiencies; factor XII deficiency disease
Parent terms: is a autosomal recessive disease; is a hemorrhagic disease; is a Inherited Blood Coagulation Disease; is a Coagulation Protein Disorders
